hepatocyte
Mus musculus, TISSUES (Jensen lab), knowledge channel; confidence from 1 to 5

The major cell type of the liver. They are arranged in folded sheets facing blood-filled spaces called sinusoids. Hepatocytes are responsible for the synthesis, degradation, and storage of a wide range of substances. They are the site of synthesis of all the plasma proteins, except for antibody, and are the site of storage of glycogen.

Identifier: BTO:0000575
Parent terms: part of liver
Aspect: BrendaTissueOBO

Genes annotated directly (1):
- Hif1a (hypoxia inducible factor 1, alpha subunit): confidence 4, UniProtKB-RC
